# post-translational protein targeting to endoplasmic reticulum membrane

Organism: Mus musculus
Source: Gene Ontology annotations
Aspect: biological process
Evidence codes: IBA biological aspect of ancestor; IEA electronic annotation; IMP mutant phenotype; ISO sequence orthology; TAS traceable author statement

The targeting of proteins to a membrane that occurs after their translation. Some secretory proteins exhibit posttranslational transport into the endoplasmic reticulum (ER) lumen: they are synthesized in their entirety on free cytosolic ribosomes and then released into the cytosol, where they are bound by chaperones which keep them in an unfolded state, and subsequently are translocated across the ER membrane.

Genes annotated directly (13):
- Bag6 (BCL2-associated athanogene 6): involved in, IEA; ISO
- Folr1 (folate receptor alpha): acts upstream of or within, TAS PMID:11111049
- Folr2 (folate receptor beta): acts upstream of or within, TAS PMID:11111049
- Get1 (guided entry of tail-anchored proteins factor 1): acts upstream of or within, IMP (occurs in cochlear inner hair cell; has input Otof) PMID:27458190
- Get3 (guided entry of tail-anchored proteins factor 3, ATPase): acts upstream of or within, ISO (has input UniProtKB:Q5SPC5) PMID:27458190
- Get4 (golgi to ER traffic protein 4): involved in, IEA; ISO
- Macf1 (microtubule-actin crosslinking factor 1): acts upstream of or within, IMP PMID:16815997
- Sec61a1 (SEC61 translocon subunit alpha 1): acts upstream of or within, ISO PMID:22375059
- Sec62 (SEC62 homolog, preprotein translocation): acts upstream of or within, ISO PMID:22375059
- Sec63 (SEC63 homolog, protein translocation regulator): acts upstream of or within, IMP PMID:22375059; ISO PMID:22375059 | involved in, IBA; IEA
- Sgta (small glutamine-rich tetratricopeptide repeat (TPR)-containing, alpha): involved in, IBA
- Sgtb (small glutamine-rich tetratricopeptide repeat (TPR)-containing, beta): involved in, IBA
- Ubl4a (ubiquitin-like 4A): involved in, IEA; IBA; ISO

Further genes annotated to more specific terms (5):
Glp1r, Hspa5, Sec61a2, Sec61b, Sec61g

Identifier: GO:0006620
Synonyms: posttranslational endoplasmic reticulum membrane targeting; posttranslational endoplasmic reticulum protein-membrane targeting; posttranslational protein endoplasmic reticulum membrane targeting; posttranslational protein targeting to endoplasmic reticulum membrane; posttranslational protein targeting to ER membrane; SRP-independent endoplasmic reticulum protein-membrane targeting
Parent terms: is a protein targeting to membrane; is a protein targeting to ER
Child terms with annotated genes: post-translational protein targeting to membrane, translocation (8)
